Organism: Bos taurus
Source: Gene Ontology annotations
Aspect: biological process
Evidence codes: IBA biological aspect of ancestor; IEA electronic annotation; ISS sequence or structural similarity

Genes annotated directly (6):
- ABHD3 (abhydrolase domain containing 3, phospholipase): involved in, ISS; IBA; IEA
- LOC507201 (phospholipase A2, group IIA (platelets, synovial fluid)): involved in, ISS; IBA
- PLA2G15 (phospholipase A2 group XV): involved in, ISS; IBA
- PLA2G1B (phospholipase A2 group IB): involved in, IBA; IEA
- PLA2G2E (phospholipase A2 group IIE): involved in, IBA; IEA
- PLA2G3 (phospholipase A2 group III): involved in, IEA; ISS

Genes annotated directly: involved in, IEA (4):
- PNPLA6 (patatin like phospholipase domain containing 6)
- APOA4 (apolipoprotein A4)
- PLAAT1 (phospholipase A and acyltransferase 1)
- ABCA3 (ATP binding cassette subfamily A member 3)

Genes annotated directly: involved in, IBA (4):
- LOC615045 (phospholipase A2, membrane associated)
- OC90 (otoconin 90)
- PLA2G2D3 (calcium-dependent phospholipase A2 PLA2G2D3)
- PLA2G5 (phospholipase A2 group V)

Further genes annotated to more specific terms (23):
- LPCAT4 (lysophosphatidylcholine acyltransferase 4)
- PCYT1B (phosphate cytidylyltransferase 1B, choline)
- PEMT (phosphatidylethanolamine N-methyltransferase)
- PNPLA7 (patatin like phospholipase domain containing 7)
- APOA2 (apolipoprotein A2)
- ENPP2 (ectonucleotide pyrophosphatase/phosphodiesterase 2)
- LPGAT1 (lysophosphatidylglycerol acyltransferase 1)
- MBOAT7 (membrane bound O-acyltransferase domain containing 7)
- CHPT1 (choline phosphotransferase 1)
- PLA2G2F (phospholipase A2 group IIF)
- APOA1 (apolipoprotein A1)
- LPCAT2 (lysophosphatidylcholine acyltransferase 2)
- PLA2G4A (phospholipase A2 group IVA)
- LPCAT3 (lysophosphatidylcholine acyltransferase 3)
- PCYT1A (phosphate cytidylyltransferase 1A, choline)
- CHKB (choline kinase beta)
- PLA2G7 (phospholipase A2 group VII)
- MBOAT2 (membrane bound O-acyltransferase domain containing 2)
- CHKA (choline kinase alpha)
- GDPD3 (glycerophosphodiester phosphodiesterase domain containing 3)
- NR1H3 (nuclear receptor subfamily 1 group H member 3)
- CEPT1 (choline/ethanolamine phosphotransferase 1)
- NR1H2 (nuclear receptor subfamily 1 group H member 2)

GO term: phosphatidylcholine metabolic process
The chemical reactions and pathways involving phosphatidylcholines, any of a class of glycerophospholipids in which the phosphatidyl group is esterified to the hydroxyl group of choline. They are important constituents of cell membranes.
Identifier: GO:0046470
Synonyms: phosphatidylcholine metabolism
Parent terms: is a glycerophospholipid metabolic process
Child terms with annotated genes: phosphatidylcholine biosynthetic process (10); phosphatidylcholine catabolic process (6); phosphatidylcholine acyl-chain remodeling (8); phosphatidylethanolamine acyl-chain remodeling (4)
